Structure: P10.ppa
Species: Caenorhabditis elegans
Database: WormBase anatomy annotations
Description: post-embryonic cell of pedigree P10.ppa
Identifier: WBbt:0007222
Parent terms: is a post-embryonic cell

Genes expressed here (1):
- mab-5 (Homeobox protein mab-5): WBPaper00001798
